RNA polymerase II activity (GO:0001055)
Caenorhabditis elegans, WormEnrichr library GO Molecular Function GeneRIF Predicted zscore

Set type: genes predicted for the term from their co-expression with genes already linked to it

Genes (200):
ama-1, ani-1, apc-1, apc-17, aspm-1, athp-1, atl-1, atm-1, attf-3, B0511.12, bath-40, bltp-2, btf-1, C16A11.3, C18H2.2, C28A5.1, C32D5.10, C50F2.2, cdk-2, cfp-1, cip-2A, citk-2, clk-2, cls-2, cmtr-1,
D1044.6, daf-2, dgk-4, dhhc-8, dna-2, dock-11, dog-1, dpy-28, duo-1, duo-3, ecps-1, eel-1, ekl-6, F01G4.4, F22G12.4, F23H11.2, F25B4.3, F25G6.9, F26F2.7, F33E11.3, F54B3.1, fnip-2, gcn-2, gei-17, gex-3,
gla-3, gldr-2, glp-1, gsox-1, H05C05.1, hcp-1, hecd-1, him-1, hira-1, hmp-2, hpo-39, hrpu-1, icp-1, inpp-4B, ints-2, isw-1, jmjd-4, K06B9.4, K12D12.5, kin-18, klp-19, lem-2, lem-4, let-711, let-765,
lex-1, lin-13, lin-36, lin-5, M01F1.8, M03D4.5, M04F3.5, magu-1, mcd-1, mcm-2, mdt-17, mel-28, memi-1, mep-1, met-2, mip-2, morc-1, mre-11, mtm-10, mtm-3, mut-7, nefr-1, nemp-1, nfi-1, nmy-2,
nos-1, npp-10, npp-14, npp-15, npp-21, npp-3, npp-6, nte-1, nurf-1, orc-1, par-3, par-4, pfs-2, phf-10, phkb-1, picd-1, pid-5, pis-1, pold-1, pole-1, ppm-1.D, pqn-59, pqn-87, prp-8, R119.1,
rbc-2, rec-1, reps-1, rga-4, rig-4, rmh-1, rod-1, rrf-3, rsa-2, rtel-1, sas-1, sas-7, scc-1, scc-2, sep-1, set-16, set-9, sinh-1, slmp-1, smc-3, smc-4, smc-6, smgl-2, snf-6, snpc-1.4,
snpc-4, snrp-200, spd-1, spd-2, spt-5, srgp-1, ssl-1, sumv-1, sur-2, T07F8.1, T16G12.6, T24B8.7, taf-6.2, tbc-20, tim-1, tlk-1, top-2, top-3B, tra-2, trr-1, tsct-2, ubxn-3, ulp-2, unc-40, unc-71,
vab-1, vps-50, wrn-1, wve-1, Y35H6.3, Y37H2A.7, Y41D4B.4, Y47H9C.9, Y48G1C.8, Y50D7A.8, Y53F4B.9, Y57A10A.31, Y57A10A.4, Y60A3A.11, Y71F9B.6, Y71G12B.13, Y73B3A.1, Y75B8A.13, Y77E11A.7, Y79H2A.3, ythc-2, ZK688.5, znf-236, ztf-20, zyg-9
